free ubiquitin chain polymerization
Macaca mulatta, Gene Ontology annotations

The process of creating free ubiquitin chains, compounds composed of a large number of ubiquitin monomers. These chains are not conjugated to a protein.

Identifier: GO:0010994
Parent terms: is a protein polymerization; part of ubiquitin recycling
Aspect: biological process
Evidence codes: IEA electronic annotation

Genes annotated directly: involved in, IEA (6):
- UBE2K (ubiquitin conjugating enzyme E2 K)
- TRIM6 (tripartite motif containing 6)
- TRIM32 (tripartite motif containing 32)
- RNF135 (ring finger protein 135)
- PRKN (parkin RBR E3 ubiquitin protein ligase)
- UBE2S (ubiquitin conjugating enzyme E2 S)
